Organism: Homo sapiens
Source: DSigDB
Evidence: approved drug, ChEMBL activity

Targets (7):
- EHMT2 (euchromatic histone lysine methyltransferase 2): Potency 4466.8 nM
- KDM4A (lysine demethylase 4A): Potency 31622.8 nM
- GFER (growth factor, augmenter of liver regeneration): AC50 1422.0 nM
- GAA (alpha glucosidase): Potency 1980.0 nM
- KDM4E (lysine demethylase 4E): Potency 12589.3 nM; Potency 14125.4 nM
- APEX1 (apurinic/apyrimidinic endodeoxyribonuclease 1): Potency 562.3 nM; Potency 223.9 nM; Potency 707.9 nM
- CBX1 (chromobox 1): Potency 14125.4 nM

Compound: Dopamine hydrochloride
